# SOSTDC1

Organism: Homo sapiens
Source: Harmonizome dataset Pathway Commons Protein-Protein Interactions
Set type: interacting protein
Association: protein-protein associations from low-throughput or high-throughput protein-protein interaction data
Measurement: association by data aggregation

sclerostin domain containing 1. This gene is a member of the sclerostin family and encodes an N-glycosylated, secreted protein with a C-terminal cystine knot-like domain. This protein functions as a bone morphogenetic protein (BMP) antagonist. Specifically, it directly associates with BMPs, prohibiting them from binding their receptors, thereby regulating BMP signaling during cellular proliferation, differentiation, and programmed cell death. [provided by RefSeq, Jul 2008] (NCBI Entrez Gene Database, 25928)

Genes (5):
- BMP2 (bone morphogenetic protein 2)
- BMP4 (bone morphogenetic protein 4)
- BMP6 (bone morphogenetic protein 6)
- BMP7 (bone morphogenetic protein 7)
- CDC20 (cell division cycle 20)

Link: http://www.ncbi.nlm.nih.gov/gene/25928
